Organism: Xenopus tropicalis
Source: Gene Ontology annotations
Aspect: biological process
Evidence codes: ISS sequence or structural similarity

Genes annotated directly (1):
- mettl14 (methyltransferase 14, N6-adenosine-methyltransferase non-catalytic subunit): acts upstream of or within, ISS

GO term: forebrain radial glial cell differentiation
The process in which neuroepithelial cells of the neural tube give rise to radial glial cells, specialized bipotential progenitors cells of the forebrain. Differentiation includes the processes involved in commitment of a cell to a specific fate.
Identifier: GO:0021861
Synonyms: radial glial cell differentiation in forebrain
Parent terms: is a radial glial cell differentiation; part of forebrain generation of neurons
